Gene list: aipl1
Organism: Homo sapiens
Source: Harmonizome dataset GeneRIF Biological Term Annotations
Set type: biological term
Association: gene-biological term associations from literature-supported statements describing functions of genes
Measurement: association by literature curation
aryl hydrocarbon receptor interacting protein-like 1. Leber congenital amaurosis (LCA) is the most severe inherited retinopathy with the earliest age of onset and accounts for at least 5% of all inherited retinal diseases. Affected individuals are diagnosed at birth or in the first few months of life with nystagmus, severely impaired vision or blindness and an abnormal or flat electroretinogram. The photoreceptor/pineal-expressed gene, AIPL1, encoding aryl-hydrocarbon interacting protein-like 1, is located within the LCA4 candidate region. The encoded protein contains three tetratricopeptide motifs, consistent with chaperone or nuclear transport activity. Mutations in this gene may cause approximately 20% of recessive LCA. Alternative splicing results in multiple transcript variants. [provided by RefSeq, Jan 2014] (NCBI Entrez Gene Database, 23746)

Genes (9):
CRB1, RPGRIP1, AIP, RPE65, NUB1, RDH12, UBD, AIPL1, GUCY2D
